# Chitinases (CHT)

Organism: Drosophila melanogaster
Source: FlyBase gene groups

Members (9):
Cht10, Cht11, Cht2, Cht4, Cht5, Cht6, Cht7, Cht8, Cht9

Identifier: FBgg0000511
Parent terms: subgroup of O-glycosyl hydrolases (OGH); subgroup of Glycoside hydrolase family 18 (GH18)
